Organism: Mus musculus
Source: TFLink, small- and large-scale evidence

Targets (1):
Itgb3

Transcription factor: Il4 (interleukin 4)
